Organism: Homo sapiens
Source: miEAA, NPInter precursor

microRNAs (1):
- hsa-mir-320a

microRNA set: UBAP2
